Relations of Homo sapiens SYBU in MSigDB transcription factor motif sets, through Pathway Commons

SYBU has its expression controlled by MAX; MYC; MYCN.